Organism: Gallus gallus
Source: Gene Ontology annotations
Aspect: biological process
Evidence codes: IEA electronic annotation

Genes annotated directly (1):
- BMP6 (bone morphogenetic protein 6): involved in, IEA

GO term: negative regulation of adherens junction organization
Any process that stops, prevents or reduces the frequency, rate or extent of adherens junction organization.
Identifier: GO:1903392
Synonyms: down regulation of adherens junction assembly and maintenance; down regulation of adherens junction organisation; down regulation of adherens junction organization; down-regulation of adherens junction assembly and maintenance; down-regulation of adherens junction organisation; down-regulation of adherens junction organization
Parent terms: is a negative regulation of cellular component organization; is a regulation of adherens junction organization
Regulates: negatively regulates adherens junction organization
